PIGN
Homo sapiens, miEAA, miRTarBase mature

microRNAs (11):
hsa-let-7a-5p, hsa-miR-202-5p, hsa-let-7e-5p, hsa-miR-337-3p, hsa-miR-29b-3p, hsa-miR-335-5p, hsa-miR-641, hsa-miR-568, hsa-miR-21-5p, hsa-miR-3924, hsa-miR-3617-5p
